Wolfram syndrome
Homo sapiens, Enrichr library Rare Diseases GeneRIF Gene Lists

Set type: genes associated with a disease
Resource: https://www.ncbi.nlm.nih.gov/gene/about-generif

Genes (35):
- ALMS1 (ALMS1 centrosome and basal body associated protein)
- ATP1B1 (ATPase Na+/K+ transporting subunit beta 1)
- AVP (arginine vasopressin)
- BCL2 (BCL2 apoptosis regulator)
- BECN1 (beclin 1)
- CARS2 (cysteinyl-tRNA synthetase 2, mitochondrial)
- CDH23 (cadherin related 23)
- CDKAL1 (CDKAL1 threonylcarbamoyladenosine tRNA methylthiotransferase)
- CDKN2A (cyclin dependent kinase inhibitor 2A)
- CDKN2B (cyclin dependent kinase inhibitor 2B)
- CISD1 (CDGSH iron sulfur domain 1)
- CISD2 (CDGSH iron sulfur domain 2)
- COMT (catechol-O-methyltransferase)
- COX8A (cytochrome c oxidase subunit 8A)
- CRMP1 (collapsin response mediator protein 1)
- DFNA54 (deafness, autosomal dominant 54)
- EVC (EvC ciliary complex subunit 1)
- FTO (FTO alpha-ketoglutarate dependent dioxygenase)
- HHEX (hematopoietically expressed homeobox)
- HLA-DRB1 (major histocompatibility complex, class II, DR beta 1)
- HLA-DRB3 (major histocompatibility complex, class II, DR beta 3)
- HTR2A (5-hydroxytryptamine receptor 2A)
- IGF2BP2 (insulin like growth factor 2 mRNA binding protein 2)
- KCNQ1 (potassium voltage-gated channel subfamily Q member 1)
- LETM1 (leucine zipper and EF-hand containing transmembrane protein 1)
- POMC (proopiomelanocortin)
- SLC19A2 (solute carrier family 19 member 2)
- SLC2A1 (solute carrier family 2 member 1)
- SLC30A8 (solute carrier family 30 member 8)
- SMURF1 (SMAD specific E3 ubiquitin protein ligase 1)
- SP1 (Sp1 transcription factor)
- SP3 (Sp3 transcription factor)
- TCF20 (transcription factor 20)
- TH (tyrosine hydroxylase)
- WFS1 (wolframin ER transmembrane glycoprotein)
